Relations of Homo sapiens MPHOSPH8 in curated interaction databases, through Pathway Commons

MPHOSPH8 interacts with ANKLE2 (IntAct/BioGRID) [PMID 26496610]; ATG16L1 (BioGRID) [PMID 30196744]; ATP5MK (IntAct/BioGRID) [PMID 26496610]; BIRC3 (BioGRID) [PMID 30948266]; BMI1 (BioGRID) [PMID 24457600]; BRD4 (BioGRID) [PMID 32416067]; BRPF1 (IntAct/BioGRID) [PMID 26496610]; BTF3 (BioGRID) [PMID 33644029]; CBX5 (DIP) [PMID 26022416]; CGAS (IntAct/BioGRID) [PMID 26496610]; CIT (BioGRID) [PMID 31586073]; DAXX (BioGRID) [PMID 33961781]; DDA1 (BioGRID) [PMID 37689310]; DDX28 (IntAct/BioGRID) [PMID 26496610]; DNMT3A (BioGRID) [PMID 22086334]; DYNLRB1 (IntAct/BioGRID) [PMID 26496610]; EHMT1 (IntAct/BioGRID) [PMID 20871592, 22086334, 26496610]; ENO1 (BioGRID) [PMID 22658674]; ERCC6 (IntAct/BioGRID) [PMID 26496610]; ERH (BioGRID) [PMID 33961781]; ESAM (IntAct/BioGRID) [PMID 28514442]; ESR1 (IntAct/BioGRID) [PMID 31527615]; ESR2 (BioGRID) [PMID 29509190]; ESYT2 (IntAct/BioGRID) [PMID 26496610]; FBXL6 (IntAct/BioGRID) [PMID 26496610].
MPHOSPH8 interacts with H2BC10 (IntAct/BioGRID) [PMID 25281560, 34079125]; H2BC21 (BioGRID) [PMID 35271311]; H2BC4 (IntAct/BioGRID) [PMID 25281560, 34079125]; H2BC6 (IntAct/BioGRID) [PMID 25281560, 34079125]; H2BC7 (IntAct/BioGRID) [PMID 25281560, 34079125]; H2BC8 (IntAct/BioGRID) [PMID 25281560, 34079125]; H3-3A (BioGRID) [PMID 35831314, 36089195]; H3-3B (BioGRID) [PMID 35831314, 36089195]; H3C1 (IntAct/BioGRID) [PMID 20871592, 25870236, 36089195]; H3C10 (IntAct/BioGRID) [PMID 20871592, 25870236, 36089195]; H3C11 (IntAct/BioGRID) [PMID 20871592, 25870236, 36089195]; H3C12 (IntAct/BioGRID) [PMID 20871592, 25870236, 36089195]; H3C13 (BioGRID) [PMID 35831314]; H3C14 (BioGRID) [PMID 35831314]; H3C15 (BioGRID) [PMID 35831314]; H3C2 (IntAct/BioGRID) [PMID 20871592, 25870236, 36089195]; H3C3 (IntAct/BioGRID) [PMID 20871592, 25870236, 36089195]; H3C4 (IntAct/BioGRID) [PMID 20871592, 25870236, 36089195]; H3C6 (IntAct/BioGRID) [PMID 20871592, 25870236, 36089195]; H3C7 (IntAct/BioGRID) [PMID 20871592, 25870236, 36089195]; H3C8 (IntAct/BioGRID) [PMID 20871592, 25870236, 36089195]; H4C1 (BioGRID) [PMID 30804502, 35831314]; H4C11 (BioGRID) [PMID 30804502, 35831314]; H4C12 (BioGRID) [PMID 30804502, 35831314]; H4C13 (BioGRID) [PMID 30804502, 35831314].
MPHOSPH8 interacts with H4C14 (BioGRID) [PMID 30804502, 35831314]; H4C15 (BioGRID) [PMID 30804502, 35831314]; H4C16 (BioGRID) [PMID 30804502, 35831314]; H4C2 (BioGRID) [PMID 30804502, 35831314]; H4C3 (BioGRID) [PMID 30804502, 35831314]; H4C4 (BioGRID) [PMID 30804502, 35831314]; H4C5 (BioGRID) [PMID 30804502, 35831314]; H4C6 (BioGRID) [PMID 30804502, 35831314]; H4C8 (BioGRID) [PMID 30804502, 35831314]; H4C9 (BioGRID) [PMID 30804502, 35831314]; HCFC1 (IntAct/BioGRID) [PMID 26496610]; HECW1 (IntAct/BioGRID) [PMID 26496610]; HMGN5 (BioGRID) [PMID 35271311]; IFI16 (BioGRID) [PMID 25693804]; ILF3 (IntAct/BioGRID) [PMID 26496610]; IMP3 (IntAct/BioGRID) [PMID 26496610]; KDM1B (BioGRID) [PMID 35831314]; KHDRBS1 (IntAct/BioGRID) [PMID 26496610]; LRWD1 (IntAct/BioGRID) [PMID 26496610]; MATR3 (IntAct/BioGRID) [PMID 26496610]; MAX (IntAct) [PMID 20195357]; MCRIP2 (IntAct/BioGRID) [PMID 26496610]; METTL14 (BioGRID) [PMID 36597993]; MOV10 (BioGRID) [PMID 22658674]; MRPL18 (IntAct/BioGRID) [PMID 26496610].
MPHOSPH8 interacts with MRPS12 (IntAct/BioGRID) [PMID 26496610]; MT-RNR2 (HPRD) [PMID 16583711]; MTRNR2L1 (BioGRID) [PMID 16583711]; MYC (BioGRID) [PMID 36424410]; NCOA5 (IntAct/BioGRID) [PMID 26496610]; NOP2 (IntAct/BioGRID) [PMID 26496610]; NUMA1 (IntAct/BioGRID) [PMID 26496610]; NXF1 (BioGRID) [PMID 22658674]; PHIP (IntAct/BioGRID) [PMID 26496610]; PPHLN1 (IntAct/DIP/BioGRID) [PMID 26022416, 26496610]; RANBP9 (BioGRID/HPRD) [PMID 12559565]; RPL24 (IntAct/BioGRID) [PMID 26496610]; RPL36 (IntAct/BioGRID) [PMID 26496610]; RPP25L (IntAct/BioGRID) [PMID 26496610]; RPS11 (IntAct/BioGRID) [PMID 26496610]; SAFB (IntAct/BioGRID) [PMID 26496610]; SAFB2 (IntAct/BioGRID) [PMID 26496610]; SETDB1 (IntAct/DIP) [PMID 20871592, 26022416]; SH3BP4 (IntAct/BioGRID) [PMID 18654987]; SIRT1 (BioGRID) [PMID 25870236]; SPIRE2 (IntAct/BioGRID) [PMID 26496610]; SSRP1 (BioGRID) [PMID 35271311]; TASOR (IntAct/DIP/BioGRID) [PMID 26022416, 26496610]; TASOR2 (IntAct/BioGRID) [PMID 26496610]; TBC1D4 (IntAct/BioGRID) [PMID 26496610].
MPHOSPH8 interacts with TMEM33 (IntAct/BioGRID) [PMID 26496610]; TOP1 (BioGRID) [PMID 35271311]; TRIM67 (BioGRID) [PMID 36215168]; TRRAP (BioGRID) [PMID 26496610]; TSR3 (IntAct/BioGRID) [PMID 26496610]; UBTF (IntAct/BioGRID) [PMID 26496610]; UTP23 (IntAct/BioGRID) [PMID 26496610]; YIPF5 (IntAct/BioGRID) [PMID 26496610]; ZEB1 (BioGRID) [PMID 25870236]; ZNF121 (IntAct/BioGRID) [PMID 26496610]; ZNF330 (BioGRID) [PMID 34079125]; ZNF597 (IntAct/BioGRID) [PMID 26186194, 28514442, 33961781]; ZNF638 (IntAct/BioGRID) [PMID 26496610]; ZNF770 (IntAct/BioGRID) [PMID 26496610]; ZNF845 (IntAct/BioGRID) [PMID 26496610]; ZRANB1 (BioGRID) [PMID 35944360].
MPHOSPH8 is in a complex with GID8 (CORUM) [PMID 12559565]; MKLN1 (CORUM) [PMID 12559565]; PPHLN1 (IntAct/CORUM) [PMID 14681455, 26022416, 33144593]; RANBP9 (CORUM) [PMID 12559565]; TASOR (IntAct/CORUM) [PMID 14681455, 26022416, 33144593].